microRNA set: FAM171A2
Species: Homo sapiens
Database: miEAA, miRTarBase mature

microRNAs (4):
hsa-let-7a-5p hsa-miR-106b-5p hsa-miR-744-5p hsa-miR-99b-5p
